Organism: Xenopus laevis
Source: Gene Ontology annotations
Aspect: cellular component
Evidence codes: EXP inferred from experiment; IEA electronic annotation

Genes annotated directly (4):
- cd63.L (CD63 molecule L homeolog): is active in, EXP (part of late endosome) PMID:1993697 | located in, IEA
- cd63.S (CD63 molecule S homeolog): located in, IEA
- nedd4l.L (NEDD4 like E3 ubiquitin protein ligase L homeolog): located in, IEA
- nedd4l.S (NEDD4 like E3 ubiquitin protein ligase S homeolog): located in, IEA

Further genes annotated to more specific terms (8):
- hgs.L (hepatocyte growth factor-regulated tyrosine kinase substrate L homeolog)
- atp13a2.L (ATPase cation transporting 13A2 L homeolog)
- laptm4b.S (lysosomal protein transmembrane 4 beta S homeolog)
- abcb6.L (ATP binding cassette subfamily B member 6 (LAN blood group) L homeolog)
- nsg1.L (neuronal vesicle trafficking associated 1 L homeolog)
- laptm4b.L (lysosomal protein transmembrane 4 beta L homeolog)
- sorl1.L (sortilin-related receptor, L(DLR class) A repeats containing L homeolog)
- nsg1.S (neuronal vesicle trafficking associated 1 S homeolog)

GO term: multivesicular body
A type of endosome in which regions of the limiting endosomal membrane invaginate to form internal vesicles; membrane proteins that enter the internal vesicles are sequestered from the cytoplasm.
Identifier: GO:0005771
Synonyms: multivesicular endosome; MVB; MVE
Parent terms: is a late endosome
Child terms with annotated genes: multivesicular body membrane (8)
